MIR31 (Homo sapiens): relations recorded in curated interaction databases

MIR31 interacts with ADARB1 (BioGRID) [PMID 28431233]; AIMP1 (BioGRID) [PMID 28431233]; APOBEC3B (BioGRID) [PMID 28431233]; AQR (BioGRID) [PMID 28431233]; ATF1 (BioGRID) [PMID 28431233]; ATXN2L (BioGRID) [PMID 28431233]; C1QBP (BioGRID) [PMID 28431233]; CDC5L (BioGRID) [PMID 28431233]; CELF1 (BioGRID) [PMID 28431233]; CPSF1 (BioGRID) [PMID 28431233]; DARS1 (BioGRID) [PMID 28431233]; DDX1 (BioGRID) [PMID 28431233]; DDX21 (BioGRID) [PMID 28431233]; DDX3X (BioGRID) [PMID 28431233]; DDX3Y (BioGRID) [PMID 28431233]; DHX36 (BioGRID) [PMID 28431233]; EIF2AK2 (BioGRID) [PMID 28431233]; EPRS1 (BioGRID) [PMID 28431233]; FAM98A (BioGRID) [PMID 28431233]; FUS (BioGRID) [PMID 28431233]; G3BP2 (BioGRID) [PMID 28431233]; GRSF1 (BioGRID) [PMID 28431233]; HNRNPA0 (BioGRID) [PMID 28431233]; HNRNPA1 (BioGRID) [PMID 28431233]; HNRNPA2B1 (BioGRID) [PMID 28431233].
MIR31 interacts with HNRNPA3 (BioGRID) [PMID 28431233]; HNRNPF (BioGRID) [PMID 28431233]; HNRNPH1 (BioGRID) [PMID 28431233]; HNRNPH2 (BioGRID) [PMID 28431233]; HNRNPH3 (BioGRID) [PMID 28431233]; HNRNPK (BioGRID) [PMID 28431233]; HNRNPL (BioGRID) [PMID 28431233]; HNRNPM (BioGRID) [PMID 28431233]; HNRNPR (BioGRID) [PMID 28431233]; IARS1 (BioGRID) [PMID 28431233]; IGF2BP1 (BioGRID) [PMID 28431233]; IGF2BP2 (BioGRID) [PMID 28431233]; IGF2BP3 (BioGRID) [PMID 28431233]; KARS1 (BioGRID) [PMID 28431233]; LARP7 (BioGRID) [PMID 28431233]; LARS1 (BioGRID) [PMID 28431233]; LIN28A (BioGRID) [PMID 28431233]; LIN28B (BioGRID) [PMID 28431233]; LRPPRC (BioGRID) [PMID 28431233]; MARS1 (BioGRID) [PMID 28431233]; MATR3 (BioGRID) [PMID 28431233]; MYEF2 (BioGRID) [PMID 28431233]; NONO (BioGRID) [PMID 28431233]; NUDT16L1 (BioGRID) [PMID 28431233]; NUDT21 (BioGRID) [PMID 28431233].
MIR31 interacts with NUFIP2 (BioGRID) [PMID 28431233]; PDCD11 (BioGRID) [PMID 28431233]; PTBP1 (BioGRID) [PMID 28431233]; PTBP3 (BioGRID) [PMID 28431233]; PUF60 (BioGRID) [PMID 28431233]; PURA (BioGRID) [PMID 28431233]; PURB (BioGRID) [PMID 28431233]; QARS1 (BioGRID) [PMID 28431233]; RARS1 (BioGRID) [PMID 28431233]; RBFOX2 (BioGRID) [PMID 28431233]; RBM12B (BioGRID) [PMID 28431233]; RBM14 (BioGRID) [PMID 28431233]; RBM14-RBM4 (BioGRID) [PMID 28431233]; RBM4 (BioGRID) [PMID 28431233]; RTCA (BioGRID) [PMID 28431233]; RTCB (BioGRID) [PMID 28431233]; SF3A1 (BioGRID) [PMID 28431233]; SF3B1 (BioGRID) [PMID 28431233]; SF3B2 (BioGRID) [PMID 28431233]; SF3B3 (BioGRID) [PMID 28431233]; SF3B4 (BioGRID) [PMID 28431233]; SFPQ (BioGRID) [PMID 28431233]; STRBP (BioGRID) [PMID 28431233]; SYNCRIP (BioGRID) [PMID 28431233]; TAF15 (BioGRID) [PMID 28431233].
MIR31 interacts with TRA2A (BioGRID) [PMID 28431233]; TRA2B (BioGRID) [PMID 28431233]; U2SURP (BioGRID) [PMID 28431233]; UPF1 (BioGRID) [PMID 28431233]; UTP20 (BioGRID) [PMID 28431233]; YBX1 (BioGRID) [PMID 28431233]; YBX2 (BioGRID) [PMID 28431233]; YBX3 (BioGRID) [PMID 28431233]; ZFR (BioGRID) [PMID 28431233]; ZNF346 (BioGRID) [PMID 28431233].